DENND1A
Homo sapiens, miEAA, miRTarBase mature

microRNAs (2):
hsa-miR-192-5p, hsa-miR-98-5p
